rno-miR-7a-1-3p
Rattus norvegicus, miRDB v6.0

Method: targets predicted by MirTarget, scored from 50 to 100; a score above 80 is most likely real

Predicted targets, score 80 to 90 (84):
- Acot2 (acyl-CoA thioesterase 2)
- Acsl3 (acyl-CoA synthetase long-chain family member 3)
- Adm (adrenomedullin)
- Agtr1b (angiotensin II receptor, type 1b)
- Ahsg (alpha-2-HS-glycoprotein)
- Arl4a (ARF like GTPase 4A)
- Ash1l (ASH1 like histone lysine methyltransferase)
- Atg14 (autophagy related 14)
- Atl2 (atlastin GTPase 2)
- Atp6v1a (ATPase H+ transporting V1 subunit A)
- Bcl11b (BCL11 transcription factor B)
- Bclaf3 (BCLAF1 and THRAP3 family member 3)
- Ccdc62 (coiled-coil domain containing 62)
- Ccnb1ip1 (cyclin B1 interacting protein 1)
- Ccnjl (cyclin J-like)
- Cfap161 (cilia and flagella associated protein 161)
- Clcf1 (cardiotrophin-like cytokine factor 1)
- Cnot6l (CCR4-NOT transcription complex, subunit 6-like)
- Col16a1 (collagen type XVI alpha 1 chain)
- Col5a2 (collagen type V alpha 2 chain)
- Crot (carnitine O-octanoyltransferase)
- Cstf2 (cleavage stimulation factor subunit 2)
- Cul4b (cullin 4B)
- Dcx (doublecortin)
- Dhx33 (DEAH-box helicase 33)
- Disp2 (dispatched RND transporter family member 2)
- E4f1 (E4F transcription factor 1)
- Egr4 (early growth response 4)
- Eif1ax (eukaryotic translation initiation factor 1A, X-linked)
- Ets1 (ETS proto-oncogene 1, transcription factor)
- Foxc2 (forkhead box C2)
- Foxn3 (forkhead box N3)
- Fuca2 (alpha-L-fucosidase 2)
- Golph3 (golgi phosphoprotein 3)
- Gria3 (glutamate ionotropic receptor AMPA type subunit 3)
- Hace1 (HECT domain and ankyrin repeat containing, E3 ubiquitin protein ligase 1)
- Hoxc4 (homeo box C4)
- Hsf2 (heat shock transcription factor 2)
- Ints2 (integrator complex subunit 2)
- Irak3 (interleukin-1 receptor-associated kinase 3)
- Lep (leptin)
- Lrp12 (LDL receptor related protein 12)
- Neurod1 (neuronal differentiation 1)
- Nhlh2 (nescient helix loop helix 2)
- Nlgn1 (neuroligin 1)
- Nox1 (NADPH oxidase 1)
- Otulin (OTU deubiquitinase with linear linkage specificity)
- Pank3 (pantothenate kinase 3)
- Phtf2 (putative homeodomain transcription factor 2)
- Pla2r1 (phospholipase A2 receptor 1)
- Plekhb2 (pleckstrin homology domain containing B2)
- Ptgr2 (prostaglandin reductase 2)
- Rab1a (RAB1A, member RAS oncogene family)
- Ralgapb (Ral GTPase activating protein non-catalytic subunit beta)
- Ralgds (ral guanine nucleotide dissociation stimulator)
- Rnf8 (ring finger protein 8)
- Rock2 (Rho-associated coiled-coil containing protein kinase 2)
- Scaf11 (SR-related CTD-associated factor 11)
- Sdr16c5 (short chain dehydrogenase/reductase family 16C, member 5)
- Sema4c (semaphorin 4C)
- Sf1 (splicing factor 1)
- Sh3bgrl (SH3 domain binding glutamate rich protein like)
- Slc16a1 (solute carrier family 16 member 1)
- Slc25a32 (solute carrier family 25 member 32)
- Slc26a7 (solute carrier family 26 member 7)
- Slc39a10 (solute carrier family 39 member 10)
- Slit1 (slit guidance ligand 1)
- Sox14 (SRY-box transcription factor 14)
- Srebf2 (sterol regulatory element binding transcription factor 2)
- Srsf11 (serine and arginine rich splicing factor 11)
- Sult1c2 (sulfotransferase family 1C member 2)
- Tfcp2 (transcription factor CP2)
- Tle1 (TLE family member 1, transcriptional corepressor)
- Tm2d1 (TM2 domain containing 1)
- Tmem135 (transmembrane protein 135)
- Tnks (tankyrase)
- Trappc6b (trafficking protein particle complex subunit 6B)
- Trmt10c (tRNA methyltransferase 10C, mitochondrial RNase P subunit)
- Tshz3 (teashirt zinc finger homeobox 3)
- Ugcg (UDP-glucose ceramide glucosyltransferase)
- Usp3 (ubiquitin specific peptidase 3)
- Wnk1 (WNK lysine deficient protein kinase 1)
- Zbtb11 (zinc finger and BTB domain containing 11)
- Zfand5 (zinc finger AN1-type containing 5)

Predicted targets, score 90 to 100 (52):
- Strn3 (striatin 3)
- Mdfic (MyoD family inhibitor domain containing)
- Sox7 (SRY-box transcription factor 7)
- Cep97 (centrosomal protein 97)
- Pik3cb (phosphatidylinositol-4,5-bisphosphate 3-kinase, catalytic subunit beta)
- Elf2 (E74 like ETS transcription factor 2)
- Septin7 (septin 7)
- Cep83 (centrosomal protein 83)
- Klf10 (KLF transcription factor 10)
- Scn8a (sodium voltage-gated channel alpha subunit 8)
- Ppp2cb (protein phosphatase 2 catalytic subunit beta)
- Chrnb1 (cholinergic receptor nicotinic beta 1 subunit)
- Lrrn1 (leucine rich repeat neuronal 1)
- Heatr5b (HEAT repeat containing 5B)
- Tox (thymocyte selection-associated high mobility group box)
- Tsen34 (tRNA splicing endonuclease subunit 34)
- Nexmif (neurite extension and migration factor)
- Slc66a3 (solute carrier family 66 member 3)
- Heca (HECA ribonucleoprotein granule regulator)
- Ube2d1 (ubiquitin-conjugating enzyme E2D 1)
- Pcdhb20 (protocadherin beta 20)
- Crebzf (CREB/ATF bZIP transcription factor)
- Nck2 (NCK adaptor protein 2)
- Dnajb9 (DnaJ heat shock protein family (Hsp40) member B9)
- Eif1b (eukaryotic translation initiation factor 1B)
- Nek1 (NIMA-related kinase 1)
- Zfp292 (zinc finger protein 292)
- Klhl9 (kelch-like family member 9)
- Camkk2 (calcium/calmodulin-dependent protein kinase kinase 2)
- Efr3a (EFR3 homolog A)
- Cmtr2 (cap methyltransferase 2)
- Pdcl3 (phosducin-like 3)
- Taf11 (TATA-box binding protein associated factor 11)
- Rfx7 (regulatory factor X, 7)
- Zdhhc17 (zDHHC palmitoyltransferase 17)
- Jade1 (jade family PHD finger 1)
- Cxxc5 (CXXC finger protein 5)
- Cables1 (Cdk5 and Abl enzyme substrate 1)
- Zbtb1 (zinc finger and BTB domain containing 1)
- Jmjd1c (jumonji domain containing 1C)
- Gls (glutaminase)
- Srsf7 (serine and arginine rich splicing factor 7)
- Rapgef2 (Rap guanine nucleotide exchange factor 2)
- Bbs10 (Bardet-Biedl syndrome 10)
- Grk2 (G protein-coupled receptor kinase 2)
- Atmin (ATM interactor)
- Ccnt2 (cyclin T2)
- 2510039O18Rikl (RIKEN cDNA 2510039O18 gene like)
- Pum2 (pumilio RNA-binding family member 2)
- Hmgb1-ps33 (high-mobility group box 1, pseudogene 33)
- Foxc1 (forkhead box C1)
- Tcea1 (transcription elongation factor A1)

Transcript models since retired from RefSeq, score 80 or more (1):
NM_001014221
